GO term: endoplasmic reticulum unfolded protein response
Species: Rattus norvegicus
Database: Gene Ontology annotations
Description: The series of molecular signals generated as a consequence of the presence of unfolded proteins in the endoplasmic reticulum (ER) or other ER-related stress; results in changes in the regulation of transcription and translation.
Identifier: GO:0030968
Synonyms: ER unfolded protein response; erUPR
Parent terms: is a response to endoplasmic reticulum stress; is a intracellular signal transduction; part of cellular response to unfolded protein
Child terms with annotated genes: IRE1-mediated unfolded protein response (11); PERK-mediated unfolded protein response (7)
Aspect: biological process
Evidence codes: IBA biological aspect of ancestor; IDA direct assay; IEA electronic annotation; IEP expression pattern; IMP mutant phenotype; ISO sequence orthology; ISS sequence or structural similarity

Genes annotated directly (21):
- Amfr (autocrine motility factor receptor): involved in, IBA; IEA; ISO
- Atf4 (activating transcription factor 4): involved in, ISS; IEA; ISO
- Bhlha15 (basic helix-loop-helix family, member a15): involved in, ISS; ISO
- Cdk5rap3 (CDK5 regulatory subunit associated protein 3): involved in, ISS; IBA; ISO
- Creb3l1 (cAMP responsive element binding protein 3-like 1): involved in, ISS; ISO
- Ddit3 (DNA-damage inducible transcript 3): acts upstream of or within, ISO | involved in, ISS; ISO
- Eif2ak3 (eukaryotic translation initiation factor 2 alpha kinase 3): acts upstream of or within, ISO | involved in, ISS; IEA; ISO
- Erlec1 (endoplasmic reticulum lectin 1): involved in, IEA; IBA
- Ern1 (endoplasmic reticulum to nucleus signaling 1): acts upstream of or within, ISO | involved in, IEA; ISO
- Ern2 (endoplasmic reticulum to nucleus signaling 2): involved in, IEA
- Fgf21 (fibroblast growth factor 21): involved in, IEP PMID:23123503
- Ifnb1 (interferon beta 1): involved in, IEP PMID:18412159
- Os9 (OS9, endoplasmic reticulum lectin): involved in, IEA; IBA
- Ppp1r15a (protein phosphatase 1, regulatory subunit 15A): acts upstream of or within, ISO | involved in, IEP PMID:18266951; IEP PMID:22154936
- Prnp (prion protein): involved in, IMP PMID:39745013
- Ptpn1 (protein tyrosine phosphatase, non-receptor type 1): involved in, ISS; IEA; ISO
- Tbl2 (transducin (beta)-like 2): involved in, IBA; IEA; ISO
- Vapb (VAMP associated protein B and C): involved in, ISS; IEA; ISO
- Wfs1 (wolframin ER transmembrane glycoprotein): involved in, IBA; IEA; ISO
- Xbp1 (X-box binding protein 1): involved in, IDA PMID:15171721; IDA PMID:20625543; ISS; IEA; 1 more
- Yod1 (YOD1 deubiquitinase): involved in, ISS; IBA; ISO

Genes annotated directly: involved in, IBA (6):
Atf6, Parp8, Atf6b, Ero1b, Parp6, Herpud2

Genes annotated directly: acts upstream of or within, ISO (9):
Agr2 Casp12 Ccnd1 Eif2ak2 Eif2ak4 Ermp1 Ifng Nfe2l2 Stc2

Genes annotated directly: involved in, IEA; ISO (6):
- Asb11 (ankyrin repeat and SOCS box containing 11)
- Asb9 (ankyrin repeat and SOCS box-containing 9)
- Atf3 (activating transcription factor 3)
- Qrich1 (glutamine-rich 1)
- Rnf7 (ring finger protein 7)
- Stub1 (STIP1 homology and U-box containing protein 1)

Genes annotated directly: involved in, IBA; ISO (4):
Selenos, Hspa5, Derl2, Parp16

Genes annotated directly: involved in, ISO (10):
Aatf, Creb3, Derl1, Derl3, Dnajc3, Hspa1a, Hspa1b, Pias2, Sirt1, Stat3

Genes annotated directly: acts upstream of or within, ISO | involved in, IBA (4):
- Ero1a (endoplasmic reticulum oxidoreductase 1 alpha)
- Herpud1 (homocysteine inducible ER protein with ubiquitin like domain 1)
- Serp1 (stress-associated endoplasmic reticulum protein 1)
- Tmtc4 (transmembrane O-mannosyltransferase targeting cadherins 4)

Further genes annotated to more specific terms (7):
- Zbtb8os (zinc finger and BTB domain containing 8 opposite strand)
- Tmed2 (transmembrane p24 trafficking protein 2)
- Eif2s1 (eukaryotic translation initiation factor 2 subunit alpha)
- Rpap2 (RNA polymerase II associated protein 2)
- Pdia6 (protein disulfide isomerase family A, member 6)
- Rtcb (RNA 2',3'-cyclic phosphate and 5'-OH ligase)
- Dnajc10 (DnaJ heat shock protein family (Hsp40) member C10)
